Gene list: septal area
Species: Homo sapiens
Database: Harmonizome dataset TISSUES Text-mining Tissue Protein Expression Evidence Scores
Description: The region of the cerebral hemisphere that stretches as a thin sheet of brain tissue between the fornix bundle and the ventral surface of the corpus callosum, forming the medial wall of the lateral ventricle's frontal horn; it extends ventrally through the narrow interval between the anterior commissure and the rostrum of corpus collosum as the precommissural septum or subcallosal gyrus, which is continuous caudally with the preoptic area and hypothalamus, as well as more laterally with the innominate substance; its major functional connections are with the hippocampus and hypothalamus. It is composed of a dorsal septal nucleus, lateral septal nucleus, medial septal nucleus, septofimbrial nucleus , and triangular nucleus of septum. The subformical organ is also found in this area. (BRENDA Tissue and Enzyme Source Ontology, BTO_0002705)
Set type: tissue
Association: protein-tissue associations from automated text-mining of biomedical literature
Measurement: association by text-mining

Genes (74):
CHAT, AVP, NGF, ACHE, MEA1, FOS, CALB1, GNRH1, TAC1, GAL, GAD2, VAX1, NPS, LHX5, CALB2, CRH, PDE8A, TH, PDYN, POMC, CYP19A1, CERT1, UCN, KNG1, HTN3,
MSH4, CA13, HTR1A, EIF4G2, NPY, ALLC, DBH, LHX1, TRH, OPRM1, ZC3H12D, AKR7A2, RLN3, GRIA1, CA4, FEV, NTS, SNED1, STX8, ACRV1, SMUG1, SST, BDNF, IL1B, CLCA4,
CLCA2, TRPC4, PTPRZ1, NCAN, PVALB, LRPAP1, CLCA1, TECTA, AGT, TACR3, ASS1, PEBP1, ABAT, DRD3, OXT, GDF5, GABBR1, OPN4, RBFOX3, CA3, PGF, GRP, OXTR, CRHR1
